PD227674
Homo sapiens, Probes & Drugs

Targets (7):
- ALDH1A1 (aldehyde dehydrogenase 1 family member A1): biochemical pActivity 4.45
- HPGD (15-hydroxyprostaglandin dehydrogenase): biochemical pActivity 4.55
- MAPT (microtubule associated protein tau): biochemical pActivity 4.65
- NPC1 (NPC intracellular cholesterol transporter 1): biochemical pActivity 6.05
- RAB9A (RAB9A, member RAS oncogene family): biochemical pActivity 6.2
- RORC (RAR related orphan receptor C): biochemical pActivity 6.15
- SMN1 (survival of motor neuron 1, telomeric): biochemical pActivity 4.9
